microRNA set: GO0032526 response to retinoic acid
Species: Mus musculus
Database: miEAA, miRWalk GO mature

microRNAs (31):
mmu-miR-126a-3p, mmu-miR-18a-5p, mmu-miR-7b-5p, mmu-miR-9-5p, mmu-miR-181a-5p, mmu-miR-145a-5p, mmu-miR-451a, mmu-miR-297a-5p, mmu-miR-470-5p, mmu-miR-149-5p, mmu-miR-294-3p, mmu-miR-199a-3p, mmu-miR-26a-5p, mmu-miR-27a-3p, mmu-miR-134-5p, mmu-miR-362-5p, mmu-miR-292a-3p, mmu-miR-296-5p, mmu-miR-340-5p, mmu-miR-30c-5p, mmu-miR-27b-3p, mmu-miR-1a-3p, mmu-miR-136-5p, mmu-miR-290a-3p, mmu-miR-295-3p,
mmu-miR-126a-5p, mmu-miR-15a-5p, mmu-let-7b-5p, mmu-miR-34b-5p, mmu-miR-291a-3p, mmu-miR-293-3p
